Organism: Homo sapiens
Source: GenCC gene-disease validity submissions

Genes (6):
- VPS52 (VPS52 subunit of GARP complex): moderate (autosomal recessive, PanelApp Australia)
- RERE (arginine-glutamic acid dipeptide repeats): definitive (autosomal dominant, ClinGen) PMID:20164929 PMID:23451234
- TRRAP (transformation/transcription domain associated protein): definitive (autosomal dominant, ClinGen) PMID:23042115 PMID:24792116
- MYH10 (myosin heavy chain 10): definitive (autosomal dominant, ClinGen) PMID:9356462 PMID:15034141; strong (autosomal dominant, PanelApp Australia) PMID:22495309 PMID:24825879
- MED16 (mediator complex subunit 16): moderate (autosomal recessive, Ambry Genetics)
- KIF4A (kinesin family member 4A): limited (x-linked, ClinGen) PMID:24812067 PMID:30679815

Disease: complex neurodevelopmental disorder with or without congenital anomalies
Identifier: MONDO:0100465
